# telomerase holoenzyme complex assembly

Organism: Bos taurus
Source: Gene Ontology annotations
Aspect: biological process
Evidence codes: IBA biological aspect of ancestor; IEA electronic annotation

The aggregation, arrangement and bonding together of a set of components to form a telomerase holoenzyme complex.

Genes annotated directly (1):
- PTGES3 (prostaglandin E synthase 3): involved in, IBA; IEA

Identifier: GO:1905323
Synonyms: telomerase holoenzyme complex formation
Parent terms: is a protein-RNA complex assembly
